# roof plate rhombomere 5

Organism: Danio rerio
Source: Alliance of Genome Resources curated wild-type expression
Aspect: zebrafish anatomy

Roof plate that is part of rhombomere 5.

Genes expressed here (1):
- wnt1 (wingless-type MMTV integration site family, member 1): (Pharyngula:Prim-5, RNA in situ) PMID:15659486; (Segmentation:14-19 somites, RNA in situ) PMID:15659486

Identifier: ZFA:0000828
Parent terms: is a anatomical entity; is a portion of tissue; part of rhombomere 5; part of roof plate rhombomere region
